RJG-2051
Homo sapiens, Probes & Drugs

Targets (4):
- AKR1C2 (aldo-keto reductase family 1 member C2): cellular pActivity 4.64
- AKR1C4 (aldo-keto reductase family 1 member C4): cellular pActivity 5.22
- AKR1C1 (aldo-keto reductase family 1 member C1): cellular pActivity 4.51
- AKR1C3 (aldo-keto reductase family 1 member C3): inhibitor; biochemical pActivity 7.68; cellular pActivity 7.57
